Gene set: regulation of transcription factor import into nucleus (GO:0042990)
Species: Caenorhabditis elegans
Database: WormEnrichr library GO Biological Process GeneRIF Predicted zscore
Set type: genes predicted for the term from their co-expression with genes already linked to it

Genes (200):
unc-103, T23F2.2, mgl-2, unc-1, qui-1, nsy-1, dip-2, W03G11.4, bug-1, unc-41, egl-10, dyn-1, rbc-1, tub-2, F07C6.4, M02E1.1, zag-1, ZK287.1, K05F1.6, F28E10.1, sipa-1, cst-2, lin-14, lin-2, F43B10.1,
K09F5.6, aat-5, ida-1, dyc-1, Y47A7.2, ldb-1, frm-7, twk-2, egl-8, vhp-1, seb-3, plx-2, ptp-3, unc-73, R04E5.8, egl-30, dnbp-1, unc-16, lin-59, unc-43, zoo-1, camt-1, exc-7, deb-1, xbx-5,
nlr-1, nep-21, syg-1, dlk-1, rig-3, gap-1, apa-2, egl-44, ist-1, ptp-1, ilcr-1, F10E7.9, gbb-1, lgc-39, unc-2, T12A7.2, pde-4, egl-2, mef-2, abts-3, myrf-2, tag-278, daf-5, F21D12.3, trp-2,
W06H8.6, Y64G10A.7, atgp-1, hif-1, unc-64, ckr-2, kin-29, nhr-88, mpz-1, unc-79, Y54G2A.26, olrn-1, T13H5.1, trk-1, pitp-1, toe-4, rpy-1, rbf-1, ZC190.4, unc-49, ptl-1, lev-10, unc-13, madd-2, rpm-1,
nlg-1, let-756, akap-1, ctbp-1, gpb-1, dgk-5, spv-1, unc-36, wdfy-3, jac-1, unc-80, unc-10, cfi-1, kcc-2, gpa-7, shn-1, cest-19, unc-44, B0198.3, unc-33, unc-14, nhr-3, T28D6.4, zfh-2, syd-1,
pef-1, dep-1, hda-4, let-526, mig-38, unc-104, unc-82, unc-9, nrx-1, mig-39, rgs-6, unc-18, miz-1, unc-70, DH11.5, F28C1.3, H10E21.5, C24A8.6, rhgf-1, tmc-1, max-1, nhr-1, aex-3, C34F6.10, kin-1,
spc-1, Y39G10AR.11, magi-1, kpc-1, sup-37, pde-1, frm-3, unc-53, acy-3, egl-19, slo-1, cpna-5, Y43F8C.3, saeg-1, klp-4, tpa-1, tax-6, bam-2, fln-2, tom-1, sma-9, plc-1, hlh-30, par-1, unc-83,
ccb-1, scd-1, mrp-1, jip-1, fmil-1, sem-4, unc-7, gfrl-1, grk-2, pdfr-1, dgk-1, F32B5.7, lin-17, gpcp-1, smp-1, kin-2, jph-1, cdh-1, pkc-1, inx-1, F26F12.3, nep-11, clip-1, zfp-1, unc-51
